Organism: Drosophila melanogaster
Source: FlyBase phenotype annotations (phenotypic class, or the anatomical structure affected)

Genes whose perturbation gives this phenotype (6):
- upd3 (unpaired 3): upd3<Δ> (conditional) PMID:34019841
- sim (single-minded): sim<J1-47> PMID:12221007
- Dll (Distal-less): Dll<3> PMID:10446270
- Myo31DF (Myosin 31DF): Myo31DF<L152> PMID:16598258; Myo31DF<souther> PMID:16598258
- dor (deep orange): dor<8>
- Diedel (diedel): Diedel<Δ1> PMID:35522719

Further genes annotated to more specific terms (2):
per, tim

Phenotype: adult hindgut
Posterior part of the of the adult alimentary canal, extending from the posterior end of the midgut, where the Malpighian tubules meet, to the rectum, including the rectal pouch and rectal papillae (Miller, 1950; Skaer, 1993; Demerec, 1994). It has a characteristic loop morphology that forms independently of the rotation of the genitalia (Gonzalez-Morales et al., 2015).
Identifier: FBbt:00003143
Parent terms: is a hindgut; is a posterior ectoderm derivative; part of adult gut
Child terms with annotated genes: adult posterior hindgut (2); adult hindgut muscle cell (1)
